2-METHYL-5-HT
Homo sapiens, DGIdb

Targets (4):
- HTR1F (5-hydroxytryptamine receptor 1F): agonist; GuideToPharmacology
- HTR1B (5-hydroxytryptamine receptor 1B): agonist; GuideToPharmacology
- HTR1D (5-hydroxytryptamine receptor 1D): agonist; GuideToPharmacology
- HTR1E (5-hydroxytryptamine receptor 1E): agonist; GuideToPharmacology
